RNA polymerase I general transcription initiation factor binding
Macaca mulatta, Gene Ontology annotations

Binding to an RNA polymerase I transcription factor, a protein required to initiate or regulate transcription by RNA polymerase I.

Identifier: GO:0001179
Parent terms: is a general transcription initiation factor binding
Aspect: molecular function
Evidence codes: IEA electronic annotation

Genes annotated directly (1):
- POLR1E (RNA polymerase I subunit E): enables, IEA
